brain small vessel disease 3
Rattus norvegicus, Alliance of Genome Resources disease annotations

A brain small vessel disease characterized by impaired basement membrane morphology resulting in increased fragility of cerebral blood vessels and an increased risk of intracranial bleeds of variable severity that has material basis in homozygous or compound heterozygous mutation in the COLGALT1 gene on chromosome 19p13.11.

Identifier: DOID:0112315
Synonyms: BSVD3; COLGALT1-RELATED CONDITION
Parent terms: is a autosomal recessive disease; is a brain small vessel disease
Evidence codes: IEA electronic annotation

Associated genes (1):
- Colgalt1 (collagen beta(1-O)galactosyltransferase 1): implicated via orthology, IEA based on COLGALT1 (Hsa)
